lipid carrier activity
Canis lupus familiaris, Gene Ontology annotations

Directly binding to a specific lipid and delivering it either to an acceptor molecule or to a specific location.

Identifier: GO:0005319
Parent terms: is a molecular carrier activity
Child terms with annotated genes: lipid transfer activity (66); intramembrane lipid carrier activity (44); lipid chaperone activity (1)
Aspect: molecular function
Evidence codes: IBA biological aspect of ancestor; IEA electronic annotation

Genes annotated directly: enables, IEA (15):
NPC1L1 LOC111096475 APOA2 APOE ABCA14 MTTP ABCA4 ABCA12 ABCA3 NPC1 ATP8B1 APOB APOA1 ABCA1 ABCA7

Genes annotated directly: enables, IBA; IEA (10):
ABCA13, ABCA15, ABCA16, ABCA17, ABCA5, ABCA6, ABCA8, ABCA9, APOM, GM2A

Further genes annotated to more specific terms (94):
- A0A8I3MJC5
- A0A8I3NRR9
- A0A8I3PMR6
- A0A8I3PY06
- ABCB1 (ATP binding cassette subfamily B member 1)
- ABCB4 (ATP binding cassette subfamily B member 4)
- ABCG5 (ATP binding cassette subfamily G member 5)
- ABCG8 (ATP binding cassette subfamily G member 8)
- ANO4 (anoctamin 4)
- ANO7 (anoctamin 7)
- ANO9 (anoctamin 9)
- APOA4 (apolipoprotein A4)
- APOA5 (apolipoprotein A5)
- ARV1 (ARV1 homolog, fatty acid homeostasis modulator)
- ATG2A (autophagy related 2A)
- ATG2B (autophagy related 2B)
- ATG9B (autophagy related 9B)
- ATP10A (ATPase phospholipid transporting 10A (putative))
- ATP10B (ATPase phospholipid transporting 10B (putative))
- ATP10D (ATPase phospholipid transporting 10D (putative))
- ATP11A (ATPase phospholipid transporting 11A)
- ATP11B (ATPase phospholipid transporting 11B (putative))
- ATP11C (ATPase phospholipid transporting 11C)
- ATP8A1 (ATPase phospholipid transporting 8A1)
- ATP8A2 (ATPase phospholipid transporting 8A2)
- ATP8B2 (ATPase phospholipid transporting 8B2)
- ATP8B4 (ATPase phospholipid transporting 8B4 (putative))
- ATP9A (ATPase phospholipid transporting 9A (putative))
- ATP9B (ATPase phospholipid transporting 9B (putative))
- BLTP3B (bridge-like lipid transfer protein family member 3B)
- C2CD2L (C2CD2 like)
- CDC50B (cell division cycle 50 P4-ATPase accessory subunit B)
- CIDEA (cell death inducing DFFA like effector a)
- CIDEB (cell death inducing DFFA like effector b)
- CIDEC (cell death inducing DFFA like effector c)
- CLPTM1L (CLPTM1 like)
- CPTP (ceramide-1-phosphate transfer protein)
- ESYT1 (extended synaptotagmin 1)
- FABP1 (fatty acid binding protein 1)
- GLTP (glycolipid transfer protein)
- GLTPD2 (glycolipid transfer protein domain containing 2)
- GRAMD1A (GRAM domain containing 1A)
- GRAMD1B (GRAM domain containing 1B)
- GRAMD1C (GRAM domain containing 1C)
- LOC100688853 (phospholipid scramblase 1-like)
- LOC102156509 (cell death activator CIDE-B)
- LOC119873296
- LOC486036 (ATPase, aminophospholipid transporter, class I, type 8A, member 2-like)
- LOC611901 (phospholipid-transporting ATPase FetA-like)
- OSBP (oxysterol binding protein)
- OSBPL10 (oxysterol binding protein like 10)
- OSBPL3 (oxysterol binding protein like 3)
- OSBPL5 (oxysterol binding protein like 5)
- OSBPL6 (oxysterol binding protein like 6)
- OSBPL7 (oxysterol binding protein like 7)
- OSBPL9 (oxysterol binding protein like 9)
- PDZD8 (PDZ domain containing 8)
- PHETA1 (PH domain containing endocytic trafficking adaptor 1)
- PHETA2 (PH domain containing endocytic trafficking adaptor 2)
- PITPNA (phosphatidylinositol transfer protein alpha)
- PITPNB (phosphatidylinositol transfer protein beta)
- PITPNC1 (phosphatidylinositol transfer protein cytoplasmic 1)
- PITPNM2 (phosphatidylinositol transfer protein membrane associated 2)
- PITPNM3 (PITPNM family member 3)
- PLEKHA3 (pleckstrin homology domain containing A3)
- PLEKHA8 (pleckstrin homology domain containing A8)
- PLEKHJ1 (pleckstrin homology domain containing J1)
- PLSCR1 (phospholipid scramblase 1)
- PLSCR3 (phospholipid scramblase 3)
- PLSCR4 (phospholipid scramblase 4)
- PLSCR5 (phospholipid scramblase family member 5)
- PLTP (phospholipid transfer protein)
- PRELID1 (PRELI domain containing 1)
- PRELID2 (PRELI domain containing 2)
- PRELID3B (PRELI domain containing 3B)
- RFT1 (RFT1 homolog)
- SERINC3 (serine incorporator 3)
- SERINC5 (serine incorporator 5)
- STAR (steroidogenic acute regulatory protein)
- STARD3 (StAR related lipid transfer domain containing 3)
- STARD3NL (STARD3 N-terminal like)
- STARD4 (StAR related lipid transfer domain containing 4)
- STARD5 (StAR related lipid transfer domain containing 5)
- STARD7 (StAR related lipid transfer domain containing 7)
- TIPE3 (TNF alpha induced protein 8 like 3)
- TMEM41B (transmembrane protein 41B)
- TRIAP1 (TP53 regulated inhibitor of apoptosis 1)
- TSPO (translocator protein)
- TTPA (alpha tocopherol transfer protein)
- VAT1 (vesicle amine transport 1)
- VMP1 (vacuole membrane protein 1)
- VPS13A (vacuolar protein sorting 13 homolog A)
- VPS13C (vacuolar protein sorting 13 homolog C)
- XKR8 (XK related 8)
